Organism: Homo sapiens
Source: Rat Genome Database disease ontology annotations
Evidence codes: EXP inferred from experiment; IAGP association of genotype and phenotype

Genes annotated directly (1):
- ABCC8 (ATP binding cassette subfamily C member 8): EXP from CTD; IAGP from OMIM; IAGP from ClinVar PMID:10204114; 21 more

Disease: leucine-sensitive hypoglycemia of infancy
An amino acid metabolic disorder characterized by development of hypoglycemia after high-protein feedings or leucine infusion that has material basis in heterozygous mutation in the SUR1 gene on chromosome 11p15.1.
Identifier: DOID:0112262
Synonyms: leucine-induced hypoglycemia; LIH
Parent terms: is a autosomal dominant disease; is a amino acid metabolic disorder; is a hypoglycemia
